Organism: Homo sapiens
Source: Harmonizome dataset GeneRIF Biological Term Annotations
Set type: biological term
Association: gene-biological term associations from literature-supported statements describing functions of genes
Measurement: association by literature curation

Genes (7):
- AQP4 (aquaporin 4)
- BCL2 (BCL2 apoptosis regulator)
- EGFR (epidermal growth factor receptor)
- IFNG (interferon gamma)
- IL17A (interleukin 17A)
- PHB1 (prohibitin 1)
- STK11 (serine/threonine kinase 11)

Gene list: tissuebased
